Toll-like receptor 4 binding
Sus scrofa, Gene Ontology annotations

Binding to a Toll-like 4 protein, a pattern recognition receptor that binds bacterial lipopolysaccharide (LPS) to initiate an innate immune response.

Identifier: GO:0035662
Synonyms: TLR4 binding
Parent terms: is a Toll-like receptor binding
Aspect: molecular function
Evidence codes: IBA biological aspect of ancestor; IEA electronic annotation

Genes annotated directly (2):
- LY96 (lymphocyte antigen 96): enables, IEA
- TIRAP (TIR domain containing adaptor protein): enables, IBA; IEA
